# dynactin complex

Organism: Dictyostelium discoideum
Source: Gene Ontology annotations
Aspect: cellular component
Evidence codes: IBA biological aspect of ancestor; IEA electronic annotation; ISS sequence or structural similarity

A 20S multiprotein assembly of total mass about 1.2 MDa that activates dynein-based activity in vivo. A large structural component of the complex is an actin-like 40 nm filament composed of actin-related protein, to which other components attach.

Genes annotated directly (7):
- arpA (actin related protein 1): part of, IBA
- arpH (actin related protein 10): part of, ISS; IBA
- dynB (dynactin 50 kDa subunit): part of, IEA; ISS; IBA
- dynC (hypothetical protein): part of, IEA; ISS; IBA
- dynD (dynactin 62 kDa subunit): part of, IEA; IBA
- dynE (dynactin 25 kDa subunit): part of, IBA
- dynF (dynactin subunit p27): part of, IEA; IBA

Identifier: GO:0005869
Parent terms: is a microtubule associated complex; part of actin cytoskeleton
